# PKCA

Organism: Homo sapiens
Source: Harmonizome dataset Kinase Library Serine Threonine Kinome Atlas
Set type: kinase
Association: substrate-kinase associations from high-thorughput phosphoproteomics data
Measurement: protein phosphorylation by PSPA

protein kinase C, alpha. Protein kinase C (PKC) is a family of serine- and threonine-specific protein kinases that can be activated by calcium and the second messenger diacylglycerol. PKC family members phosphorylate a wide variety of protein targets and are known to be involved in diverse cellular signaling pathways. PKC family members also serve as major receptors for phorbol esters, a class of tumor promoters. Each member of the PKC family has a specific expression profile and is believed to play a distinct role in cells. The protein encoded by this gene is one of the PKC family members. This kinase has been reported to play roles in many different cellular processes, such as cell adhesion, cell transformation, cell cycle checkpoint, and cell volume control. Knockout studies in mice suggest that this kinase may be a fundamental regulator of cardiac contractility and Ca(2+) handling in myocytes. [provided by RefSeq, Jul 2008] (NCBI Entrez Gene Database, 5578)

Genes (100):
- TNFRSF4 (TNF receptor superfamily member 4)
- PRICKLE3 (prickle planar cell polarity protein 3)
- RNF217 (ring finger protein 217)
- PLEC (plectin)
- PLEK (pleckstrin)
- SOX9 (SRY-box transcription factor 9)
- SRSF4 (serine and arginine rich splicing factor 4)
- SRSF7 (serine and arginine rich splicing factor 7)
- SRSF2 (serine and arginine rich splicing factor 2)
- NEO1 (neogenin 1)
- SHC1 (SHC adaptor protein 1)
- BTK (Bruton tyrosine kinase)
- PKP1 (plakophilin 1)
- NCF1 (neutrophil cytosolic factor 1)
- IRS1 (insulin receptor substrate 1)
- BIRC6 (baculoviral IAP repeat containing 6)
- H2BC3 (H2B clustered histone 3)
- MARCKSL1 (MARCKS like 1)
- MRE11 (MRE11 double strand break repair nuclease)
- PLXNB1 (plexin B1)
- ORAI1 (ORAI calcium release-activated calcium modulator 1)
- RPP38 (ribonuclease P/MRP subunit p38)
- HEXIM1 (HEXIM P-TEFb complex subunit 1)
- VDR (vitamin D receptor)
- NKX3-1 (NK3 homeobox 1)
- PPP2R5A (protein phosphatase 2 regulatory subunit B'alpha)
- CDC42BPA (CDC42 binding protein kinase alpha)
- CRYBG1 (crystallin beta-gamma domain containing 1)
- FRMD4B (FERM domain containing 4B)
- GATA1 (GATA binding protein 1)
- ADD2 (adducin 2)
- ADD1 (adducin 1)
- LDB1 (LIM domain binding 1)
- BCCIP (BRCA2 and CDKN1A interacting protein)
- PRRC2A (proline rich coiled-coil 2A)
- GIPC1 (GIPC PDZ domain containing family member 1)
- ARHGAP10 (Rho GTPase activating protein 10)
- PPM1H (protein phosphatase, Mg2+/Mn2+ dependent 1H)
- WIPF2 (WAS/WASL interacting protein family member 2)
- PTGDR2 (prostaglandin D2 receptor 2)
- UNK (unk zinc finger)
- ARHGAP9 (Rho GTPase activating protein 9)
- MAPKAP1 (MAPK associated protein 1)
- TACSTD2 (tumor associated calcium signal transducer 2)
- S1PR1 (sphingosine-1-phosphate receptor 1)
- CENPA (centromere protein A)
- PLEKHA5 (pleckstrin homology domain containing A5)
- RASAL3 (RAS protein activator like 3)
- SLC12A5 (solute carrier family 12 member 5)
- ACAP1 (ArfGAP with coiled-coil, ankyrin repeat and PH domains 1)
- PTPN12 (protein tyrosine phosphatase non-receptor type 12)
- CHERP (calcium homeostasis endoplasmic reticulum protein)
- RASGRP3 (RAS guanyl releasing protein 3)
- PHF2 (PHD finger protein 2)
- PFKP (phosphofructokinase, platelet)
- ANKRD33B (ankyrin repeat domain 33B)
- RPS6KB2 (ribosomal protein S6 kinase B2)
- FEN1 (flap structure-specific endonuclease 1)
- PRM2 (protamine 2)
- SUPT16H (SPT16 homolog, facilitates chromatin remodeling subunit)
- FHDC1 (FH2 domain containing 1)
- FAM219A (family with sequence similarity 219 member A)
- DSP (desmoplakin)
- ZCCHC17 (zinc finger CCHC-type containing 17)
- KDM1A (lysine demethylase 1A)
- FHOD1 (formin homology 2 domain containing 1)
- ILF3 (interleukin enhancer binding factor 3)
- PGBD3 (piggyBac transposable element derived 3)
- NSD2 (nuclear receptor binding SET domain protein 2)
- CYTH2 (cytohesin 2)
- YBX3 (Y-box binding protein 3)
- GNS (glucosamine (N-acetyl)-6-sulfatase)
- AGAP3 (ArfGAP with GTPase domain, ankyrin repeat and PH domain 3)
- RBM25 (RNA binding motif protein 25)
- DUOX1 (dual oxidase 1)
- MAP3K11 (mitogen-activated protein kinase kinase kinase 11)
- NUMB (NUMB endocytic adaptor protein)
- NOLC1 (nucleolar and coiled-body phosphoprotein 1)
- FXYD1 (FXYD domain containing ion transport regulator 1)
- TWIST1 (twist family bHLH transcription factor 1)
- TCEAL1 (transcription elongation factor A like 1)
- IL2RA (interleukin 2 receptor subunit alpha)
- ZFYVE26 (zinc finger FYVE-type containing 26)
- UBE2O (ubiquitin conjugating enzyme E2 O)
- GANAB (glucosidase II alpha subunit)
- RAB25 (RAB25, member RAS oncogene family)
- KCNK12 (potassium two pore domain channel subfamily K member 12)
- GMIP (GEM interacting protein)
- PTPN6 (protein tyrosine phosphatase non-receptor type 6)
- ATOSB (atos homolog B)
- SRRM2 (serine/arginine repetitive matrix 2)
- MARCKS (myristoylated alanine rich protein kinase C substrate)
- REV3L (REV3 like, DNA directed polymerase zeta catalytic subunit)
- NSD1 (nuclear receptor binding SET domain protein 1)
- MTCL2 (microtubule crosslinking factor 2)
- IFI16 (interferon gamma inducible protein 16)
- NOP56 (NOP56 ribonucleoprotein)
- LIMK2 (LIM domain kinase 2)
- KCNH2 (potassium voltage-gated channel subfamily H member 2)
- TACC2 (transforming acidic coiled-coil containing protein 2)
